Organism: Candida albicans SC5314
Source: Gene Ontology annotations
Aspect: cellular component
Further genes annotated only to more specific terms: 2612
Evidence codes: IBA biological aspect of ancestor; IEA electronic annotation; IMP mutant phenotype

Genes annotated directly (2):
- PDA1 (pyruvate dehydrogenase (acetyl-transferring) subunit E1 alpha): located in, IEA
- ZRC1: located in, IMP PMID:29727465

Genes annotated directly: is active in, IBA (19):
APS3, CAALFM_C101950CA, CAALFM_C108680CA, CAALFM_C111800CA, CAALFM_C208340CA, CAALFM_C208830WA, CAALFM_C209570CA, CAALFM_C300950CA, CAALFM_C401090CA, CAALFM_C406440CA, CAALFM_C603040CA, CAALFM_CR01720WA, CAALFM_CR05310WA, CPR6, CYB5, FGR32, LCB4, PMC1, TIM54

GO term: intracellular membrane-bounded organelle
Organized structure of distinctive morphology and function, bounded by a single or double lipid bilayer membrane and occurring within the cell. Includes the nucleus, mitochondria, plastids, vacuoles, and vesicles. Excludes the plasma membrane.
Identifier: GO:0043231
Synonyms: intracellular membrane-enclosed organelle
Parent terms: is a membrane-bounded organelle; is a intracellular organelle
Child terms with annotated genes: nucleus (1382); mitochondrion (618); vacuole (142); endoplasmic reticulum (302); endoplasmic reticulum-Golgi intermediate compartment (13); Golgi apparatus (169); cis-Golgi network (7); microbody (70); intracellular vesicle (148)
